RGS12
Homo sapiens, Harmonizome dataset Pathway Commons Protein-Protein Interactions

regulator of G-protein signaling 12. This gene encodes a member of the 'regulator of G protein signaling' (RGS) gene family. The encoded protein may function as a guanosine triphosphatase (GTPase)-activating protein as well as a transcriptional repressor. This protein may play a role in tumorigenesis. Multiple transcript variants encoding distinct isoforms have been identified for this gene. Other alternative splice variants have been described but their biological nature has not been determined. [provided by RefSeq, Jul 2008] (NCBI Entrez Gene Database, 6002)

Link: http://www.ncbi.nlm.nih.gov/gene/6002
Set type: interacting protein
Association: protein-protein associations from low-throughput or high-throughput protein-protein interaction data
Measurement: association by data aggregation

Genes (26):
ARAF, BCR, CACNA1B, CUL4A, CXCR2, EEF1A1, GNA11, GNA14, GNA15, GNAI1, GNAI2, GNAI3, GNAO1, GNAQ, GRM2, GRM5, HRAS, ITGB1, ITGB3, ITGB7, MAP2K2, NPY2R, PLCB1, PLCB3, UBC,
YWHAG
